Organism: Homo sapiens
Source: Harmonizome dataset DISEASES Text-mining Gene-Disease Association Evidence Scores
Set type: disease
Association: gene-disease associations from automated text-mining of biomedical literature
Measurement: association by text-mining

Genes (12):
- RCE1 (Ras converting CAAX endopeptidase 1)
- CD4 (CD4 molecule)
- KRT15 (keratin 15)
- TARS1 (threonyl-tRNA synthetase 1)
- CLEC2A (C-type lectin domain family 2 member A)
- CD7 (CD7 molecule)
- PTPRC (protein tyrosine phosphatase receptor type C)
- NES (nestin)
- IFNA2 (interferon alpha 2)
- CD44 (CD44 molecule (IN blood group))
- ACE (angiotensin I converting enzyme)
- FOXP3 (forkhead box P3)

Gene list: follicular mucinosis
